Organism: Homo sapiens
Source: Enrichr library BioPlex 2017
Set type: proteins that physically interact with the named protein or belong to its complex
Resource: http://bioplex.hms.harvard.edu/

Genes (35):
- CNBP (CCHC-type zinc finger nucleic acid binding protein)
- DGCR8 (DGCR8 microprocessor complex subunit)
- FYTTD1 (forty-two-three domain containing 1)
- GPATCH4 (G-patch domain containing 4 (gene/pseudogene))
- H1-4 (H1.4 linker histone, cluster member)
- H1-6 (H1.6 linker histone, cluster member)
- H2BC18 (H2B clustered histone 18)
- KNOP1 (lysine rich nucleolar protein 1)
- MAGEB10 (MAGE family member B10)
- MDM2 (MDM2 proto-oncogene)
- MECP2 (methyl-CpG binding protein 2)
- NOL8 (nucleolar protein 8)
- NOP53 (NOP53 ribosome biogenesis factor)
- NPM1 (nucleophosmin 1)
- PRDM5 (PR/SET domain 5)
- PUM3 (pumilio RNA binding family member 3)
- RBM34 (RNA binding motif protein 34)
- RBM4B (RNA binding motif protein 4B)
- RPL18 (ribosomal protein L18)
- RPL18A (ribosomal protein L18a)
- RPL26L1 (ribosomal protein L26 like 1)
- RPL30 (ribosomal protein L30)
- RPL36AL (ribosomal protein L36a like)
- RPL37A (ribosomal protein L37a)
- RPS14 (ribosomal protein S14)
- RRP8 (ribosomal RNA processing 8)
- RRS1 (regulator of ribosome synthesis 1)
- SART3 (spliceosome associated factor 3, U4/U6 recycling protein)
- U2AF2 (U2 small nuclear RNA auxiliary factor 2)
- WDR46 (WD repeat domain 46)
- WDR89 (WD repeat domain 89)
- ZC3H3 (zinc finger CCCH-type containing 3)
- ZC3HAV1 (zinc finger CCCH-type containing, antiviral 1)
- ZCCHC7 (zinc finger CCHC-type containing 7)
- ZNF707 (zinc finger protein 707)

Gene list: RPL10A
